GO term: intracellular protein transport
Species: Homo sapiens
Database: Gene Ontology annotations
Description: The directed movement of proteins in a cell, including the movement of proteins between specific compartments or structures within a cell, such as organelles of a eukaryotic cell.
Identifier: GO:0006886
Parent terms: is a protein transport; is a intracellular transport; part of intracellular protein localization
Child terms with annotated genes: protein import into nucleus (94); protein export from nucleus (28); protein targeting to vacuole (43); protein transport within lipid bilayer (5); protein transport to vacuole involved in ubiquitin-dependent protein catabolic process via the multivesicular body sorting pathway (16); protein import into peroxisome membrane (6); intracellular protein transmembrane transport (61); misfolded protein transport (1); polyubiquitinated protein transport (1); protein transport along microtubule (22); neurotransmitter receptor transport, postsynaptic endosome to lysosome (1); endosome to plasma membrane protein transport (13); alpha helical protein insertion into mitochondrial outer membrane (3)
Aspect: biological process
Evidence codes: IBA biological aspect of ancestor; IDA direct assay; IEA electronic annotation; IMP mutant phenotype; ISS sequence or structural similarity; NAS non-traceable author statement; TAS traceable author statement

Genes annotated directly (78):
- ABCA12 (ATP binding cassette subfamily A member 12): involved in, IMP PMID:19179616
- ACD (ACD shelterin complex subunit and telomerase recruitment factor): involved in, IMP PMID:15181449
- AP2A1 (adaptor related protein complex 2 subunit alpha 1): involved in, NAS PMID:12036598; IEA
- AP3B1 (adaptor related protein complex 3 subunit beta 1): involved in, TAS PMID:9931340; IEA
- AP3D1 (adaptor related protein complex 3 subunit delta 1): involved in, TAS PMID:9151686; IEA
- AP4M1 (adaptor related protein complex 4 subunit mu 1): involved in, IMP PMID:20230749; IMP PMID:29180427; IEA
- APBA1 (amyloid beta precursor protein binding family A member 1): involved in, TAS PMID:9614075
- APPBP2 (amyloid beta precursor protein binding protein 2): involved in, TAS PMID:9843960; IEA
- ARCN1 (archain 1 coat protein complex I subunit delta): involved in, TAS PMID:7782067
- ARFGAP3 (ARF GTPase activating protein 3): involved in, NAS PMID:11172815
- ARFIP1 (ARF interacting protein 1): acts upstream of or within, IDA PMID:12606037 | involved in, IBA
- ARHGEF2 (Rho/Rac guanine nucleotide exchange factor 2): involved in, NAS PMID:9857026
- C17orf75 (chromosome 17 open reading frame 75): involved in, IDA PMID:29426865
- CD74 (CD74 molecule): involved in, IEA; ISS
- CLTB (clathrin light chain B): involved in, NAS PMID:30975920; IEA
- CLTC (clathrin heavy chain): involved in, NAS PMID:1765375; NAS PMID:30975920; IEA
- COG7 (component of oligomeric golgi complex 7): involved in, IMP PMID:15107842; IEA
- COPZ2 (coat protein complex I subunit zeta 2): involved in, NAS PMID:11056392; IBA
- CTSA (cathepsin A): involved in, TAS PMID:1387645
- CTTN (cortactin): involved in, IMP PMID:17959782; IEA
- DNAJC15 (DnaJ heat shock protein family (Hsp40) member C15): involved in, NAS PMID:10339406
- DNAJC19 (DnaJ heat shock protein family (Hsp40) member C19): involved in, NAS PMID:10339406
- EHD1 (EH domain containing 1): involved in, IMP PMID:15020713
- EIF2D (eukaryotic translation initiation factor 2D): involved in, TAS PMID:2482295
- ERP29 (endoplasmic reticulum protein 29): involved in, NAS PMID:9738895
- FAM91A1 (family with sequence similarity 91 member A1): involved in, IDA PMID:29426865; IBA
- GGA1 (golgi associated, gamma adaptin ear containing, ARF binding protein 1): involved in, IDA PMID:15886016; TAS PMID:20211637; IEA
- GGA2 (golgi associated, gamma adaptin ear containing, ARF binding protein 2): involved in, NAS PMID:10749927; IEA
- GGA3 (golgi associated, gamma adaptin ear containing, ARF binding protein 3): involved in, NAS PMID:10749927; IEA
- GPIHBP1 (glycosylphosphatidylinositol anchored high density lipoprotein binding protein 1): involved in, ISS PMID:20620994
- GRPEL1 (GrpE like 1, mitochondrial): involved in, NAS PMID:10339406
- GRPEL2 (GrpE like 2, mitochondrial): involved in, NAS PMID:10339406
- HDAC6 (histone deacetylase 6): involved in, IMP PMID:16192271
- HERC2 (HECT and RLD domain containing E3 ubiquitin protein ligase 2): involved in, NAS PMID:9949213
- HSPA9 (heat shock protein family A (Hsp70) member 9): involved in, NAS PMID:10339406
- IFT27 (intraflagellar transport 27): involved in, IMP PMID:25443296; ISS; IEA
- KIF13A (kinesin family member 13A): involved in, IMP PMID:20208530; IBA
- LAPTM5 (lysosomal protein transmembrane 5): involved in, IEA; ISS PMID:8661146
- MYO6 (myosin VI): involved in, ISS
- NGFR (nerve growth factor receptor): involved in, ISS; IEA
- NPM1 (nucleophosmin 1): involved in, TAS PMID:12080348
- NSF (N-ethylmaleimide sensitive factor, vesicle fusing ATPase): involved in, IMP PMID:22045810
- PAM16 (presequence translocase associated motor 16): involved in, NAS PMID:10339406
- PDCD6 (programmed cell death 6): involved in, IDA PMID:21122810
- RAB3GAP2 (RAB3 GTPase activating non-catalytic protein subunit 2): involved in, TAS PMID:9733780
- ROMO1 (reactive oxygen species modulator 1): involved in, NAS PMID:10339406
- RPGR (retinitis pigmentosa GTPase regulator): involved in, TAS PMID:9990021
- SCG5 (secretogranin V): involved in, ISS; IEA
- SEC13 (SEC13 homolog, nuclear pore and COPII component): involved in, NAS PMID:7987303
- SEC23IP (SEC23 interacting protein): involved in, TAS PMID:10400679
- SIL1 (SIL1 nucleotide exchange factor): involved in, NAS PMID:11101517
- SLU7 (spliceosome associated SLU7): involved in, IDA PMID:21122810
- SNAPIN (SNAP associated protein): involved in, TAS PMID:10195194; IEA
- SNX1 (sorting nexin 1): involved in, IMP PMID:15498486; IEA
- SNX13 (sorting nexin 13): involved in, IMP PMID:11729322
- SNX15 (sorting nexin 15): involved in, NAS PMID:11085978
- SNX17 (sorting nexin 17): involved in, NAS PMID:12169628
- SNX27 (sorting nexin 27): involved in, IMP PMID:20733053; IMP PMID:21300787; IMP PMID:21602791; IMP PMID:23563491
- SNX6 (sorting nexin 6): involved in, NAS PMID:11279102; IMP PMID:19935774; IEA
- SNX8 (sorting nexin 8): involved in, IMP PMID:19782049; IBA
- SNX9 (sorting nexin 9): involved in, IMP PMID:15703209; IEA
- SYNDIG1 (synapse differentiation inducing 1): involved in, ISS; IEA
- SYNRG (synergin gamma): involved in, TAS PMID:10477754
- TBC1D13 (TBC1 domain family member 13): involved in, IBA; IEA
- TIMM17A (translocase of inner mitochondrial membrane 17A): involved in, NAS PMID:10339406
- TIMM17B (translocase of inner mitochondrial membrane 17B): involved in, NAS PMID:10339406
- TIMM21 (translocase of inner mitochondrial membrane 21): involved in, NAS PMID:10339406
- TIMM23 (translocase of inner mitochondrial membrane 23): involved in, NAS PMID:10339406
- TIMM44 (translocase of inner mitochondrial membrane 44): involved in, NAS PMID:10339406
- TIMM50 (translocase of inner mitochondrial membrane 50): involved in, NAS PMID:10339406
- TMED10 (transmembrane p24 trafficking protein 10): involved in, IDA PMID:20427317; IBA
- TMED2 (transmembrane p24 trafficking protein 2): involved in, IDA PMID:20427317; IBA
- UNC93B1 (unc-93B1 regulator of TLR signaling): involved in, ISS; IBA; IEA
- VIPAS39 (VPS33B interacting protein, apical-basolateral polarity regulator, spe-39 homolog): involved in, IMP PMID:19109425; IEA; IBA
- VPS45 (vacuolar protein sorting 45 homolog): involved in, NAS PMID:10404641; IBA
- WDR11 (WD repeat domain 11): involved in, IDA PMID:29426865
- WLS (Wnt ligand secretion mediator): involved in, IMP (part of positive regulation of Wnt protein secretion; has input WNT3A) PMID:16678095; IBA
- YWHAH (tyrosine 3-monooxygenase/tryptophan 5-monooxygenase activation protein eta): involved in, ISS

Genes annotated directly: involved in, IBA (69):
- ARF1 (ARF GTPase 1)
- ARF3 (ARF GTPase 3)
- ARF4 (ARF GTPase 4)
- ARF5 (ARF GTPase 5)
- ARF6 (ARF GTPase 6)
- ARFIP2 (ARF interacting protein 2)
- ARFRP1 (ARF related protein 1)
- ARL1 (ARF like GTPase 1)
- ARL11 (ARF like GTPase 11)
- ARL14 (ARF like GTPase 14)
- ARL17A (ARF like GTPase 17A)
- ARL4A (ARF like GTPase 4A)
- ARL4C (ARF like GTPase 4C)
- ARL4D (ARF like GTPase 4D)
- ARL5A (ARF like GTPase 5A)
- ARL5B (ARF like GTPase 5B)
- ARL5C (ARF like GTPase 5C)
- ARL6 (ARF like GTPase 6)
- ASPSCR1 (ASPSCR1 tether for SLC2A4, UBX domain containing)
- DNAJC27 (DnaJ heat shock protein family (Hsp40) member C27)
- IFT22 (intraflagellar transport 22)
- LOC107984156 (ADP-ribosylation factor-like protein 17)
- PICK1 (protein interacting with PRKCA 1)
- RAB14 (RAB14, member RAS oncogene family)
- RAB17 (RAB17, member RAS oncogene family)
- RAB18 (RAB18, member RAS oncogene family)
- RAB19 (RAB19, member RAS oncogene family)
- RAB1A (RAB1A, member RAS oncogene family)
- RAB1B (RAB1B, member RAS oncogene family)
- RAB1C (RAB1C, member RAS oncogene family (pseudogene))
- RAB20 (RAB20, member RAS oncogene family)
- RAB21 (RAB21, member RAS oncogene family)
- RAB22A (RAB22A, member RAS oncogene family)
- RAB23 (RAB23, member RAS oncogene family)
- RAB24 (RAB24, member RAS oncogene family)
- RAB28 (RAB28, member RAS oncogene family)
- RAB29 (RAB29, member RAS oncogene family)
- RAB31 (RAB31, member RAS oncogene family)
- RAB32 (RAB32, member RAS oncogene family)
- RAB38 (RAB38, member RAS oncogene family)
- RAB41 (RAB41, member RAS oncogene family)
- RAB43 (RAB43, member RAS oncogene family)
- RAB5A (RAB5A, member RAS oncogene family)
- RAB5B (RAB5B, member RAS oncogene family)
- RAB5C (RAB5C, member RAS oncogene family)
- RAB6A (RAB6A, member RAS oncogene family)
- RAB6B (RAB6B, member RAS oncogene family)
- RAB6C (RAB6C, member RAS oncogene family)
- RAB6D (RAB6D, member RAS oncogene family)
- RABL2A (RAB, member of RAS oncogene family like 2A)
- RABL2B (RAB, member of RAS oncogene family like 2B)
- RABL3 (RAB, member of RAS oncogene family like 3)
- SCFD1 (sec1 family domain containing 1)
- SCFD2 (sec1 family domain containing 2)
- STX8 (syntaxin 8)
- STXBP1 (syntaxin binding protein 1)
- STXBP2 (syntaxin binding protein 2)
- STXBP3 (syntaxin binding protein 3)
- TMED1 (transmembrane p24 trafficking protein 1)
- TMED3 (transmembrane p24 trafficking protein 3)
- TMED4 (transmembrane p24 trafficking protein 4)
- TMED5 (transmembrane p24 trafficking protein 5)
- TMED6 (transmembrane p24 trafficking protein 6)
- TMED7 (transmembrane p24 trafficking protein 7)
- TMED9 (transmembrane p24 trafficking protein 9)
- TRIM23 (tripartite motif containing 23)
- TSNARE1 (t-SNARE domain containing 1)
- VPS33A (VPS33A core subunit of CORVET and HOPS complexes)
- VPS33B (VPS33B late endosome and lysosome associated)

Genes annotated directly: involved in, IEA (101):
AP1B1, AP1G1, AP1G2, AP1M1, AP1M2, AP1S1, AP1S2, AP1S3, AP2A2, AP2B1, AP2M1, AP2S1, AP3B2, AP3M1, AP3M2, AP3S1, AP3S2, AP4B1, AP4E1, BCAP29, BCAP31, BLOC1S2, CHM, CHML, CLTA,
CLTCL1, COG3, COPA, COPB1, COPB2, COPG1, COPG2, CSE1L, EXOC6, EXOC6B, EXPH5, IPO11, IPO13, IPO4, IPO5, IPO7, IPO8, IPO9, KPNB1, MLPH, MPDZ, MYRIP, NUP214, RAMP1, RAMP2,
RAMP3, RANBP17, RIMS1, RIMS2, RPH3A, RPH3AL, SAR1A, SAR1B, SEC23A, SEC23B, SEC24A, SEC24B, SEC24C, SEC24D, SEC61B, SEC61G, SELENOS, SNX10, SNX11, SNX2, SNX33, SNX5, SORCS2, SRPRA, STX18,
SYTL1, SYTL2, SYTL3, SYTL4, SYTL5, TGFBRAP1, TNPO1, TNPO2, TOMM20, TOMM20L, TOMM22, TPR, TUBA1A, USO1, VPS11, VPS16, VPS18, VPS39, VPS41, VTI1A, VTI1B, XPO1, XPO5, XPO6, XPO7,
XPOT

Genes annotated directly: involved in, IEA; IBA (22):
- COPZ1 (coat protein complex I subunit zeta 1)
- NAPA (NSF attachment protein alpha)
- NAPB (NSF attachment protein beta)
- NAPG (NSF attachment protein gamma)
- RIC1 (RIC1 partner of RAB6A GEF complex)
- STX10 (syntaxin 10)
- STX11 (syntaxin 11)
- STX12 (syntaxin 12)
- STX16 (syntaxin 16)
- STX17 (syntaxin 17)
- STX19 (syntaxin 19)
- STX1A (syntaxin 1A)
- STX1B (syntaxin 1B)
- STX2 (syntaxin 2)
- STX3 (syntaxin 3)
- STX4 (syntaxin 4)
- STX5 (syntaxin 5)
- STX6 (syntaxin 6)
- STX7 (syntaxin 7)
- VPS26A (VPS26 retromer complex component A)
- VPS26B (VPS26 retromer complex component B)
- VPS26C (VPS26 endosomal protein sorting factor C)

Complexes and other annotated entities (3):
- Clathrin, endocytosis-mediating complex, CLTB variant: involved in, NAS PMID:30975920
- TIM23 mitochondrial inner membrane pre-sequence translocase complex, TIM17A variant: involved in, NAS PMID:10339406
- TIM23 mitochondrial inner membrane pre-sequence translocase complex, TIM17B variant: involved in, NAS PMID:10339406

Further genes annotated to more specific terms (227):
ADAR AKIRIN2 AKTIP ANKLE1 APPL1 APPL2 ASF1A ASF1B ATF2 ATG14 ATP1B1 ATP6AP1 BAG3 BCL3 BECN1 BLOC1S6 C2CD5 CALR CAMSAP3 CBLB CCHCR1 CD24 CFL1 CHP1 CLIP3
CLU DESI1 DLG2 DNLZ E2F3 EGR2 EIF4ENIF1 ELAVL1 FAM53A FAM53B FAM53C FHIP1A FHIP1B FHIP2A GCC2 GCKR GNPTAB GNPTG GPN1 GPN3 GRIP1 GRIP2 HEATR3 HGS HIKESHI
HOOK1 HOOK2 HOOK3 HSP90AA1 HSPA4 HSPA5 HSPA8 HSPB1 IGF2R IL33 IRGM KIF5A KIF5B KIF5C KPNA1 KPNA2 KPNA3 KPNA4 KPNA5 KPNA6 KPNA7 LAMP2 LONP2 LRRC7 M6PR
MAP1A MAPK8IP3 MECP2 MMP12 MON1A MON1B MON2 MTCH1 MTCH2 MVB12A MVB12B NAGPA NBR1 NCOA4 NEDD4 NETO1 NOTCH1 NPAP1 NSG1 NUP107 NUP133 NUP153 NUP155 NUP160 NUP188
NUP35 NUP42 NUP50 NUP54 NUP62 NUP85 NUP88 NUP93 NUP98 NUTF2 PEX1 PEX10 PEX12 PEX13 PEX14 PEX16 PEX19 PEX2 PEX26 PEX3 PEX39 PEX5 PEX5L PEX6 PEX7
PHB2 PIK3C3 PIK3R4 PKD1 POM121 POM121B POM121C POM121L2 PPP1R10 PRICKLE1 PTPN23 PTTG1IP RAB11A RAB27B RAB7A RAB8A RAB8B RAN RANBP2 RANBP3 RANBP3L RANBP6 RFTN1 RGPD1 RGPD2
RGPD3 RGPD4 RGPD5 RGPD8 RILPL1 RILPL2 RPAIN RPL23 RTN2 SAMM50 SCARB2 SCRIB SEC61A1 SEC61A2 SEC62 SEC63 SFN SIRT6 SMURF1 SNAP23 SNF8 SNUPN SNX16 SORL1 SPAG17
SPRN SQSTM1 SRP14 SRP54 SSR1 SSR2 SSR3 SSR4 STAM STAM2 STAT3 STK3 STK4 STRADA STRADB SYK TERT TGFB1 TIMM23B TMCO6 TNPO3 TOMM34 TOMM40 TOMM40L TOMM7
TOMM70 TRAF3IP2 TRAM1 TRAM1L1 TRAM2 TRARG1 TRIM37 TSC2 TSG101 UBAP1 USP9X VPS25 VPS28 VPS35 VPS36 VPS37A VPS37B VPS37C VPS37D VPS4A VPS53 VPS54 VPS8 WASH3P XPO4
ZFAND2B ZFYVE16
